microRNA set: HCN channels
Species: Homo sapiens
Database: miEAA, miRPathDB Reactome mature

microRNAs (2):
hsa-miR-133a-3p, hsa-miR-133b
